Organism: Rattus norvegicus
Source: Gene Ontology annotations
Aspect: biological process
Evidence codes: IBA biological aspect of ancestor; IEA electronic annotation; IMP mutant phenotype; ISO sequence orthology; ISS sequence or structural similarity

Genes annotated directly (8):
- Mnx1 (motor neuron and pancreas homeobox 1): involved in, IBA
- Insm1 (INSM transcriptional repressor 1): involved in, ISO
- Reg1a (regenerating family member 1 alpha): involved in, IEA; ISO
- Pax6 (paired box 6): acts upstream of or within, ISO | involved in, IMP PMID:22403172; IBA; IEA
- Pax4 (paired box 4): involved in, ISS; IBA; IEA; ISO
- Pdx1 (pancreatic and duodenal homeobox 1): involved in, IMP PMID:21108535; IBA; IEA; ISO
- Rfx6 (regulatory factor X, 6): involved in, IEA; ISO
- Men1 (menin 1): involved in, IMP PMID:24157940

Genes annotated directly: acts upstream of or within, ISO (5):
Vhl, Ier3ip1, Gata6, Mir7-1, Mir7-2

Further genes annotated to more specific terms (18):
- Mir214 (microRNA 214)
- Mir503 (microRNA 503)
- Cdh2 (cadherin 2)
- Dll1 (delta like canonical Notch ligand 1)
- Cdk6 (cyclin-dependent kinase 6)
- Mir541 (microRNA 541)
- Nkx6-1 (NK6 homeobox 1)
- Bmp4 (bone morphogenetic protein 4)
- Smo (smoothened, frizzled class receptor)
- Wnt5a (Wnt family member 5A)
- Rfx3 (regulatory factor X3)
- Bmp5 (bone morphogenetic protein 5)
- Mir375 (microRNA 375)
- Nkx2-2 (NK2 homeobox 2)
- Sidt2 (SID1 transmembrane family, member 2)
- Bmp6 (bone morphogenetic protein 6)
- Pdpk1 (3-phosphoinositide dependent protein kinase-1)
- Mir503-2 (microRNA mir-503-2)

GO term: type B pancreatic cell differentiation
The process in which relatively unspecialized cells acquire specialized structural and/or functional features of a type B pancreatic cell. A type B pancreatic cell is a cell located towards center of the islets of Langerhans that secretes insulin.
Identifier: GO:0003309
Synonyms: pancreatic B cell differentiation; pancreatic beta cell differentiation
Parent terms: is a enteroendocrine cell differentiation; part of endocrine pancreas development
Child terms with annotated genes: type B pancreatic cell development (19); type B pancreatic cell fate commitment (1)
